Organism: Homo sapiens
Source: Harmonizome dataset Roadmap Epigenomics Histone Modification Site Profiles
Set type: histone modification site profile
Association: gene-histone modification site profile associations by modification of histone near gene in cell or tissue
Measurement: histone DNA-binding by ChIP-seq

Genes (1975):
MIR92A1 RAB3IP TCF24 PLCL1 ZNF252P FERRY3 ABT1 SLC46A2 ARAP2 NUB1 TWSG1 ZNF573 AQP9 ZNF25 CTDP1 TLCD3B CXCL16 LIN28A TMEM126B DPY19L2P4 PARP2 PIP5K1B POLDIP2 ABHD12 TMEM216
MOS C12orf42 DOCK9 ALG11 NPNT PNO1 PERM1 ARMCX6 SHQ1 C8orf44 PTPRR HSPA7 ZNF726 HAGH ERVMER34-1 ATP6AP2 MZT2B MIR1258 UCP1 GAB2 CAMK1D ZNF620 NFKB1 GON7 PLAAT5
CHRNB4 SSH2 SAMD12 BMP6 SCPEP1 CLK3 CELF6 MCF2L2 ERLIN1 TMEM86A FRMD4B ZFYVE9 WDR41 CHDH EID1 SCARNA20 GALE RALGAPA2 IL10RA PIGX ZNF677 NPY THBD PRKAB2 ZNF781
ZNF106 CCL24 ATP1A1-AS1 CNTF CAPN12 BCCIP SULT1C4 MIXL1 C19orf38 TMC4 ADRB3 LOC100270746 ZNF234 RRN3P2 LOC647323 SLC35G2 SLC7A2 GPR161 VCPIP1 LOC100379224 DPP3 ADAMTS19 PEPD PLPP4 SARM1
POGLUT3 STARD13 THYN1 SMIM43 EGFEM1P JOSD2 EFCAB6 ADRA1A ST3GAL1 ZNF835 LINC00525 SERTM1 TMEM63C ZNF571 ADGRV1 KATNAL2 CXCR4 RUNX2 PRRT1 PRDM6 PTN SOX30 DECR2 RRP1B MIR3935
SNORD57 RGPD5 TGFA KLHL41 MYCN IRAK1 RPUSD4 IRGM TAF11 DOCK7 PRR5 GDAP1 USP35 TRPC3 SLITRK5 BAALC RAX DHRS4 LOC100192426 SIRT5 SULF1 NIF3L1 NSMF TYW5 XKR4
BEND5 SEC11C CALB1 KIF22 WASHC2C DNAH6 TRAPPC2B MISO1 LOC643387 KCNMB4 MSRA MIR605 COXFA4L3 MIR4435-2 PLCXD3 SLF2 CREG2 ANKS1B TUBA8 ZNF165 MIR4708 ELAPOR2 ACTN2 DCSTAMP CCDC169
TIMMDC1 ARHGEF25 MMP24 IL20RA CILK1 GOLGA8B ZNF572 SMAD9 KCTD6 SHOC2 RTTN TSC22D3 ZNF382 ZNF568 ZNF559-ZNF177 ZNF684 PIH1D2 LINC02901 ERN2 CELF4 ZNF140 ECEL1 CADPS2 RFC2 ANG
RANBP3L HERC6 ANKLE1 NAGK GCNT3 ZNF354C PMS1 FNTB B4GALNT2 ALDH1A2 KDM7A CRACR2B SMIM26 LOC375196 SEZ6 LYSET SLC4A4 SNPH JPH3 BMP8A ITGB3BP RAET1L QPCT ABCD2 ZNF525
SLC22A16 KRT18P55 INSR ADAT2 APIP ZNF528 GPR19 PRKCB STUM ART5 DNAJC3 TRIM25 ZNF174 ZNF471 LRFN2 TSACC SFRP5 OPHN1 PADI3 SKIC3 LOC100652768 CHST4 PDE1C PPDPF PPP1R13B
ASNSD1 MARK1 SAYSD1 DENND10 ANK1 FHL3 RSPH1 MTX3 LINC00222 CPVL TMEM192 MBOAT1 SLC43A2 LOC643201 TRIM16 NSUN2 ETNPPL SLC7A10 ERG ILDR2 NEO1 MOCS3 SLC9A8 PPP2R5C RDH13
AP3B2 DAW1 TF ADRA2C PCDH17 BPHL ST3GAL6 CEP57 NKAPD1 LOC442497 TRAF4 RAB5B ZNF204P ZNF527 TAFA2 LINGO1 TRAPPC11 PIGB KCNK7 LANCL1 SRSF9 TRIM54 S100P FHIP1A VWDE
LOC645434 DHX57 LGALS9 MTMR1 RPS6KA5 IL7 EPHA3 PILRB SMO ZIC1 STK32B ABHD12B PTH2R HARS2 NECAB1 CACNA2D3 P2RX5-TAX1BP3 ACTMAP RXFP3 LEPR RNASE4 ZMYM4 PAK5 SLC35F1 EBI3
ZNF248 ZNF454 S1PR1 MCF2L PEX1 DEMA1 CNPY1 TBX21 KCNE3 GJD2 TBXA2R A1BG-AS1 TMEM196 CA13 RBSN ITIH5 DOC2B FAM149A CST2 DAPK1 KRT10 NKX2-6 NOB1 CALHM6 YBX2
ZNF804B LSR DIPK2A MACROD2 N4BP2L1 HAR1B GSDMC TEKT1 FAM161A CFAP300 GATB RHEBL1 DNAJC28 DLX6 DNAJC24 MIR4322 HSD17B14 FAM177B MCUB ZRSR2 RASGRP1 OR2F2 PTPRN2 ZNF501 OTOP1
PTDSS2 CCNA1 CHGB ST8SIA5 CIMIP2C SLC2A14 WNT7A CISD1 FBXL21P FRZB DAP3 OLFML3 CLYBL SLC38A11 IFIH1 ADCY2 CHRNA5 DCDC1 KCNK13 NDRG2 ATAD5 GAS7 GCC1 DPY19L3 RRP9
PTPRS ZNF112 MRPS27 RGMA LYRM9 NKX6-1 EPHA6 EFCAB13 ILDR1 ADAM11 ACTG2 ACTR10 LOC389765 CRB2 FAHD1 LIG1 TM9SF2 ARRDC5 SOX2 LINC02897 HPCAL1 TPCN2 COBLL1 ZNF223 LOC100128398
FRA10AC1 SLC18A2 ZNF846 PTAFR SDHAP3 VWA3B PAIP2B SGPP2 CHST11 CDS1 PGAP3 KRT40 C17orf107 FHAD1 DNAH11 CHST8 SLC25A53 NIPSNAP3B DDX60 MIR203A CCSAP RNF182 DBNL ARMC1 RHBDL3
MIR4707 PRRT4 L3MBTL1 MCOLN3 MIR2682 SLC40A1 MAFB RASGRF1 SLC25A6 MIR1322 MPV17L2 CRLS1 KLHL33 STAU2 FASLG DMGDH TNFRSF11A P2RX5 DMRTA2 FAM228A OAS2 FAM174A SPNS2 MCMDC2 TIGD7
CRIP3 ZNF181 DOP1A RDM1 DIPK1C NALF1 DMRTA1 IL17B LRRK2 CFAP68 GSTM5 BCL11A CNOT4 TMEM74B EPHX3 IFIT5 MIR135B SH2D4A PSPC1 NDUFV3 ASCL1 MATN3 CCDC82 SNORA17A CALCA
CCSER1 BATF NDUFB5 SCAMP5 CCDC83 LINC01587 ORC1 ARFGEF3 CKAP2 MINAR1 ATP6V0E2 MIR1226 SEC14L4 KTI12 ARNT2 SFMBT1 ZNF391 PPID GEMIN6 UFL1 SIRAL1 RHOV EPAS1 SCNM1 RALGPS1
FMO4 SEPTIN7P9 TXNDC8 HSPA6 BCL9L PSMG1 ZNF284 LANCL2 FLJ30679 C8orf44-SGK3 PTTG1 RIIAD1 FAM163A CDK19 C2orf15 YPEL1 TNFSF12 LUZP2 MIR34B MPP1 LHFPL5 KCNK5 GPR27 FAM156A RAB39A
TMEM8B RHOJ PREX2 C2CD2 FA2H SHISA5 ZSCAN32 ERICH6 CRCP SRCIN1 PIGR OSBPL6 SGSM1 REEP2 CYYR1 MIR4526 CCL7 RNFT1 PLCG2 STBD1 TUFM ICAM5 ZNF540 MEGF10 PIK3R3
RSPO4 RYR2 TNFSF12-TNFSF13 ZNF655 M1AP ELP1 BCKDHA ZNF793 KAZN SCNN1B NSUN5 FZD10 CBS ARSA MRPL46 MAP7D2 DYRK3 AGBL4 CHUK PLOD2 ATCAY BCAP31 PHETA2 GMDS GPAT3
MIR1276 MIR3197 TUBB4A FHIT SLC27A6 DNA2 GRAMD1B HMGA1 R3HDM1 FANCM KCNQ2 NFKBIB MTHFS ARL3 MRPL54 MMP28 PM20D1 PCNT LOC150776 TSHR KIAA1958 HPGD SNX32 RBM11 SLC18B1
ZNF334 GARIN2 ETHE1 EVA1B G0S2 CPLANE1 HSPBAP1 SLC47A1 REXO4 THOC1 RBBP4 MIMS1 C12orf60 NELL1 ALDH5A1 ITCH RAB3C SNORD97 GPSM2 SLC1A5 EML5 STOML2 GREB1L LOC100130950 ASRGL1
SPDYA SHF MTMR7 PIK3CD LRR1 ZNF92 CATSPERE CRISPLD1 THNSL2 CRACDL ZNF619 LOC440461 CRMA LOC283194 SNORD32A ZNF280D SLC25A21 ALDH1B1 HOOK1 RNASEH1 UROS EFCAB7 SORCS3 HOXB9 MOAP1
AIFM1 ADAM22 RGPD8 NODAL SIK2 PAQR9 NAA60 LOC100130872 POSTN TUBA1C PECAM1 RCAN3AS NUP54 BACE2 MIR591 RTP2 TENT5C TOGARAM1 HRH1 ZNF266 ST7-AS1 EGFLAM RSKR PTPN5 SERPINB2
AHSA1 NPY1R NCAPH2 MRGPRE CPE ITPR1 ZNF597 DYNLL1 JRKL BMI1 VIT BTC TSPAN2 ACSM3 CAP2 SORBS1 ZFP2 CATIP TRAPPC5 LEPROT DDX1 KCNF1 DLL3 RAMP3 MTUS1
POU4F2 TMEM35B ARHGAP42 SPRED3 ECHDC3 ZNF790 TRMO CCDC81 SEH1L ENHO DZIP1 PRLHR DYNC1I1 FADS6 CUTC MIR3665 CR1 FN3K HAPLN1 ZNF93 CMPK2 SCN4B PALLD SH2D1B FAM135A
COL15A1 EGF OSBPL1A DCTN5 INHBB UBE2D4 PRSS48 GEMIN8P4 GPC3 HSDL2 IP6K3 CYP2J2 DNER GFM1 ZFPM2 EBF2 PRAC2 FRMPD1 SLC26A4 MDFI TIMELESS APOBEC3G CDA ADPRH WDR17
DNAAF11 VAV3 TMEM128 LARS2 ZNF813 CACNG4 CFAP36 IFT70A SNAP23 PLAAT1 PLCB1 PGM1 HYCC2 PXDNL ZNF326 ZNF260 PFN3 CXCL12 SEPTIN12 GPR78 MATK LOC200726 CNKSR2 RNF2 FAM174C
SLC35F5 BACE1 ZBTB8B PRPF38A FAHD2B DDIT4L RAVER2 KDR SLA MXRA8 CTSH ZNF420 MIR19B1 TMEM161B CA8 ZNF75A ZNF563 MCM10 AGMAT SPAG17 CCZ1B MIR3165 NLN SVOP ZFP69B
ZFP64 PEX5L MORN2 COL25A1 PDLIM3 ZNF610 USP46 SNORA71B MED23 RLN2 REM1 PROK2 MCOLN2 PFAS TARS1 RWDD4 CLIC6 ZNF624 ALOX5 H2BP1 LOC644554 NBN MLF1 VANGL2 CYP46A1
SEPTIN3 VPS33A DNAH10 NPC1 SUPT7L ZFP28 GPR155 KLK13 SHROOM4 HELQ RAB21 CPSF4L FUCA2 BCL2L11 HSPB7 GTF2H5 CCDC171 RCAN3 C2orf42 CFAP221 KCNT1 PATJ BLOC1S1 MMD2 C11orf52
TTI2 SEC61A2 SLITRK6 DCLK1 PALM3 PID1 FRRS1L CIBAR1 DNAJB14 NTNG2 VTI1B KCNQ5 XPNPEP2 STIL IL23A FAS MIR4738 SDK2 UNC80 SMYD2 ORC2 DPYSL2 FER1L5 TUBGCP4 PLXDC2
CFAP43 SLC26A5 AFG1L TMEM37 PTCH2 CWH43 NLRP14 ZNF225 FLJ37035 DOCK8 PPIL3 SPINK2 IQGAP2 FREM3 HROB GALNTL6 PRLH RERG ADRA2A PITHD1 CTF1 FAM47E-STBD1 COL19A1 IFT70B NRIP3
STIP1 PROSER2 NPAT FDXACB1 PLEKHH1 KCTD21 FBXO39 GAS2L1 STPG2 TANK DTWD2 SYCP1 SYCE3 IKZF5 CFAP90 DIS3L GNAL IDNK MRE11 POP1 RELN CFAP263 MIR5047 SHD KCNJ6
AHCYL2 SNORD53 GAS2 VDAC2 ZNF815P IMMP1L SLC27A2 INTS14 SNORA4 GPR151 SNORA63 FAM53A VWA8 HMCN1 MEIOC CHRDL2 ZBTB20 LOC100130899 PABPC4L TYW1B ARHGAP44 ZNF641 PCDHAC1 F13A1 VMA12
CAMSAP3 DRD1 STPG1 ATM CNTN2 TTF2 SDC2 HMGCLL1 FAXC C3orf80 COXFA4 CEP20 TMEM161A SFXN2 TRIM17 NAV3 TSGA10 KIAA0319 DNAAF3 NMU MAPK4 CDHR1 ALDH1L1 STXBP5L CEP135
BRD8 SLC35F4 LOC339803 ANK3 LOC284648 RNF151 PIK3AP1 MSX2P1 RCSD1 STK32A PRLR SEMA6D KCNK2 CTXN2 RAD21L1 BSN-DT BSPRY NCAM2 MAGI3 H2BC17 SNORA72 FTCDNL1 MED6 MYOCD PPP2R3B
SKAP2 KLHL32 HOXD13 PPP1R42 HTR7 AGTR1 ZNF442 SIRT6 IPO4 KRAS SEMA6A MZT2A CDK8 STYXL2 KLF5 CEP290 EMSY LVRN LOC728752 CACTIN-AS1 MX2 BHLHE23 DNAJC10 NEUROG3 KSR1
EIF2A SH3GL2 LRRN2 ERC2 TIGD2 GYS1 NFATC2 LRGUK KCNJ12 TMTC3 RPS26 SNORD12C SRRM3 DCAF1 ABCA9 WDR89 PAX7 CYP4V2 KIF21A PFKL RASSF6 LOC100128993 THAP5 ST20-MTHFS GPATCH11
NIPAL3 ZNF829 HMX2 SLC38A12 LGR6 DNAAF10 SLC9A2 ALX1 CCN3 CDC37L1 BCL2 KCND2 KRTAP4-5 TSC1 CAMK2N2 HDAC9 RNF144A NDUFA6 GOLT1A EPB41L4A ADAMTS7 MPV17L FLJ36777 TTC9 SRRT
SLC45A3 DYNLT2 TMPRSS11D ZBTB18 PREB SNORA5B CITED1 USP3 C3AR1 FSIP2 TMEM74 RNMT ZNF195 ESYT3 CTSS LOC440896 APMAP IL7R CLU ZFAND4 MRPL47 LCA5 HORMAD2 HEATR5B TEC
LGI2 CDK5R1 TPH2 CCDC74B USH1C PTCD2 TOB1 CLSTN1 S100A12 FAM76B MXD1 PEX3 HOMER2 YEATS4 CACNA1A TRMT44 GATA5 AZGP1 UPK3B SALL1 CCDC175 RTN1 RBM47 TMEM154 LINC00473
MGAT4A LRP5L PCYOX1L DDX12P F11R CHP2 ZSCAN30 M6PR SH2B1 BEX3 MIR4435-1 STH ZNF566 MIR933 CHEK1 SHISA3 SLC6A20 SNORD56B SESN1 TFCP2L1 ATP8B5P TRAM1L1 EHHADH FEZF2 ABCC8
DCAF17 ZNF252P-AS1 FLJ45513 FRMD5 ERO1B ARHGEF3 SHANK3 SLC67A2 METTL24 SP5 MECOM PANK1 SUPT4H1 PKP2 ZNF135 ZNF488 SLC35D3 ZNF833P GGACT NEDD4L SCGB3A1 RMND5B GNAZ DGKE ANKRD18DP
PHLDB3 FBLN2 TLR3 ADAMTSL3 ZSWIM2 RUNDC3B THBS4 SRGN RSPO1 SPTSSB SLC16A13 NOP9 CBLN1 POM121L2 NEXMIF RSPH4A UNC5C CPAMD8 ZNF804A SLC25A46 BCAS3 SYT17 SCG3 TAF4 MGC72080
MRPS18C GPR135 TCF7L1 WFDC10A ATOH1 ADAM32 CENATAC CHMP4C ESX1 IRX6 SBK2 SPEF2 KYNU KLHL3 SNORA55 GPRC5B MIR718 CIMAP3 NPPB EVX2 C10orf53 C18orf54 NUDT8 TRMT9B ACVR1C
CCDC88C PROX1 TET3 NKAPL WSCD2 HCK CBFA2T3 ST3GAL5 KCNIP4 NMNAT3 TIMCC PKHD1L1 H1-5 ANKRD36BP2 RAPGEF5 LOC100505715 PTGR1 PCDH8 LOC728739 URGCP CCDC152 WBP2NL ZNF271P GFRA2 PLCXD2
AGK UBR7 ZNF440 DUOX1 ACTR6 KCNMB2 WDR45 KLRC2 MIR665 ZFP90 DPYSL4 CLDN23 DENND2C C9orf163 CYRIA NAA38 MSX2 ZNF461 RIDA RAD51AP1 ABL2 GFRA3 NT5C3B SGSH CCKBR
EXOSC5 GNA14 RIC3 PDE3A KRTAP1-5 ZNF613 ALS2CL SON ACADSB CHGA TPD52 STAR ZCCHC10 LOC728613 SBK1 PRKCQ EIF4A3 ZNF33B CIBAR1-DT SLIT2-IT1 ADAMTS9 TMEM163 SNORA14A ABCD1 GLB1L2
LOC283683 YY1AP1 ANAPC4 CCDC167 MT1X ATRNL1 SGTB NUP188 BIRC2 NOL7 UAP1L1 CXCL3 CLPTM1L UNK ENTREP2 MIR4634 PRORSD1P GRAMD2B SYNGAP1 PSMA4 PRTG CCDC138 EVC2 PLA2G7 SV2B
BMPR1B RIMKLA TST SRD5A1 RPPH1 LMF2 SLC30A2 ZNF470 CDIN1 ZNF321P TEX9 OPA1 MIR20A HAL SERPINA5 XKRX NAALAD2 ZNF765 STAMBP EEF1A2 QRFPR MAML1 SALL2 MAP3K1 PTGFRN
DBX2 BEST2 H2AJ PSMD4 S100A5 COPG2 AARD TMEM135 RPSA2 KL FHIP1B MRPS11 GJC3 ZNF155 GALR1 ERICH3 ZNF177 ATP8A2 MIR596 C2CD4A NPHP1 LINC03042 AUTS2 LINC00324 LPCAT3
IGSF9B MPZL3 SIX6 SRD5A2 LHX1 IL18 GBX1 CYRIB INVS NPL TIAM1 KANK1 KIF20A IFT56 TBCEL CFAP161 HERPUD2 EMC3 EXOC7 DDIAS RASGEF1B CCDC22 MICAL2 MIR499B ADORA1
PLBD1 MIR3155B ANKRD34C GJB2 MRPL44 EPHA10 DUSP3 VPS54 BCO1 RPS6KA2 TDRKH PHYHIPL PDCD6 NKX3-1 PDE10A SCNN1G CMAHP SCARNA1 ANO5 KBTBD11 UBXN2B SLC16A10 USP49 GPR6 ZNF547
CEP43 RAD51AP2 FAM221A TMEM179 ABI3 THAP1 SHOX2 ACOXL SHTN1 RRAGD ZNF350 ZNF623 HSCB SYT6 ME1 NRCAM TNFRSF19 RANGRF ZNF396 GART CDH18 COPB1 EML6 TRIM21 LINC00111
ZNF845 SLIT1 RNLS SNORA33 SNX10 FREM2 SPTB GTF2B SHISAL2B KIF14 SOWAHD TACC2 RAE1 SLCO2A1 AGTPBP1 C8orf33 AKR1B10 DLX5 LRRK1 ELOVL2 FBXO27 FLT3 JPH1 ADCY8 TAFA4
TNFSF9 C5orf52 ZNF564 HEMK2 CHN2 LOC100288974 PCDHGA11 ST7-OT4 FAM111A DUSP16 LOC100631378 PIGK OARD1 FOXE1 PARS2 RO60 UXS1 ADAT1 SERP1 ZNF141 NKAIN1 ZNF546 TTBK2 GADL1 FBXL14
FAM81A HELZ2 KCNB2 SLC26A11 SLC25A48 AVPR1B EXOC6B DOLK SLEAR C14orf39 FGFBP2 MST1R LIPT1 ATP6V1C2 EIF2B1 NDUFB3 LIMS2 CCDC169-SOHLH2 MIR769 DISP3 LIAT1 PLA2G4C HYKK ZNF879 LOC100507462
RNF44 GALC IKZF3 KIF1A C3orf70 FAM201A BRINP2 SLC9B1 ARMC3 TMCO1 CCNJL BTBD8 MTMR14 SEL1L3 MEGF11 PTP4A1 DNAJB9 TIAM2 SHFL NOTUM CR2 SYNDIG1L MPST OPTN YPEL2
SLFN13 ADCK5 HEMK1 BNIP1 PLEKHA7 MARK2P9 MTARC2 EEF2K ISM2 SERAC1 DGKG JPT2 MIR612 DCLRE1A MIR3136 ZNF302 ALDH1A3 C15orf62 TMEM45B RPAP3 ABCA12 MIRLET7A1 UQCRB ZNF721 C7orf57
OTULINL TRAPPC9 CERKL AMDHD1 WBP11 ENO4 ACP7 SPMIP4 ZNF510 PRKACB CLPSL2 LGALS9C ZNF473CR BLOC1S1-RDH5 SOX5 LGALS8-AS1 CYP1A1 ADAMTS20 FAM124A GADD45G SV2C ARL6 MIR499A CILP ZNF763
KIF19 NRF1 NIBAN3 IL17RB DRC1 HPSE CTSV NRGN TTPA FXYD6-FXYD2 ASB9 PTPRH ZNF605 EGLN3 CLSTN2 TTK MAN1C1 RASAL1 S1PR5 SPECC1 MSI2 CARTPT LINC00612 PARP6 CACNA2D2
LINC02716 BHLHA15 CHRNA7 ABCA17P TRIM71 PAIP2 ZBED3 NIFK FAM13C LINC00339 KLHL23 GLMN TSPAN7 LOC148696 LOC646268 SNORD10 NTRK3 PALMD RTN4RL2 STX8 SLC6A3 RAB6B MAP3K21 LYSMD1 PRKCH
ZRANB3 BMP2 TBC1D1 GTF2E1 ERICH6B RCOR1 SLAIN1 TRRAP ACER3 RFX3 CCDC7 UBXN8 CRABP2 GPR12 SMIM8 GRK3 ENPP2 RAP1GAP NOL4 CTTNBP2 PTGR2 IRF8 ST6GAL2 CYP24A1 TMEM229B
ZNF660 R3HDM2 ABITRAM LINC02875 DHFR2 ZSCAN1 BSN KCNJ3 TRPC6 NR1I3 SLC30A9 HARS1 EMBP1 PRMT8 RNF43 CEP19 SLC16A9 PDE8B GLG1 ZNF543 RYR3 SLC9A7P1 SDK1 GDE1 TAF12
RABEPK GABPB2 ALG10 LOC728819 HSD17B10 C18ORF21 ANKRD31 FAM151B CELSR3 SAP25 ALKAL1 METTL4 SHISA2 USP53 ALDH3A2 B3GNT3 ZDHHC11 WDR54 ACOX3 GPR158 HSPA14 ABHD18 SH2D3A ATG4D PCYOX1
SCN3B CRYGD AGTRAP MIR203B MIR1284 MIR3155A PPP1R14C NSL1 CLVS2 METTL25 BORA MPC1 TSTD2 ZNF214 BOLL TRIM14 AGO4 LOC100288069 DPYSL5 NDC80 RPP40 NDUFA11 DIRC3 LOC286189 ACAD8
SH3BGRL2 ST8SIA1 POLD3 ESRP1 KAT7 IFI30 RIMS1 TSPAN12 PLPPR5 KCNG3 MACROD1 TMEM25 CPSF7 PRRG4 KIAA1191 KLRG2 TMEM220 VPS53 AOX2P PTGDR SAMD5 SAT2 SYBU SPG11 ISM1
PHC1 OCIAD2 SPSB4 UQCC4 GPRC5C ACOT4 MID2 SEMA5B PCCB GINM1 MTCH2 FBXO47 RTP4 DUSP8 SNX31 IFITM3 SNORD88A HAAO CD8A MAF RHOBTB1 TTC21B CACNA2D1 TRNAU1AP ALPK2
PLEKHD1 LHFPL3 SLC14A2 FETUB MRPL50 SELL SAMD9 IFI44L NIT2 LY6K KCNA1 WNT3A ZNF529 PRKN SLCO3A1 LOC100507250 HIBADH HENMT1 USP18 PIGZ ECRG4 HELB RNF180 ARID2 MEX3B
MIR3680-1 MEFV RETREG1 PODN E2F5 SLC19A3 CPZ TMEM190 CHMP6 MZT1 RFX6 CR1L MEOX2 KCNQ4 CTTN CA2 INSYN2A A4GALT ACADL BICRAL DEUP1 TMEM132E MCCC1 NRG1 ENPP4
RAPGEF2 CCDC39 UGT3A2 SUSD4 TPRKB SPATS1 ZNF35 ARMH4 PHF24 PALM2AKAP2 CD164 PAK1IP1 SORL1 THNSL1 ASAH2B MIR4796 CCNDBP1 KCNN2 LOC374443 WNT2 KCTD8 MIR34C PDP2 ATP2C2 FGF10
CMAS C16orf46 KNL1 DNAAF4-CCPG1 LAMA1 NNT PTCHD4 RGS7 BRSK2 GRK1 NMRAL2P PIK3IP1 SLITRK3 PARP15 SNHG12 MIR573 NMBR SLC25A18 IFNAR2 ST20 PET100 AK7 MIR451B RTKN PRDM14
MGC15885 SYT14 TAF1A CHAF1B GNGT2 MIR4715 TTC12 POLI TMEM150C DNAI3 IFT81 CEBPA GALNT14 BHMT2 LOC641367 SYK SNORD100 PPFIA2 KLHDC4 PIPOX SNORD37 OMA1 AVPR2 NSUN3 KIF13B
SAP130 DYDC2 PRSS33 MC4R ULK4 DENND10P1 MIR133A1 CDH15 GNAS-AS1 POLR2J4 ATP10D HTR3A CYP7B1 POU2AF3 CDNF EPGN HMSD MOXD1 SPON2 GPAM GCNT1 ADGRB2 LIMA1 MIR4492 PDGFD

Gene list: H3K4me1_Penis Foreskin Fibroblast Primary Cells
